# acylglycerol homeostasis

Organism: Mus musculus
Source: Gene Ontology annotations
Aspect: biological process
Evidence codes: IBA biological aspect of ancestor; IEA electronic annotation; IMP mutant phenotype; ISO sequence orthology

Any process involved in the maintenance of an internal steady state of acylglycerol within an organism or cell.

Genes annotated directly (5):
- Angptl3 (angiopoietin-like 3): involved in, IMP PMID:17110602; IEA; ISO
- Apoa1 (apolipoprotein A-I): involved in, IBA
- Apoa4 (apolipoprotein A-IV): involved in, IBA
- Apoa5 (apolipoprotein A-V): involved in, IMP PMID:11588264; IBA; IEA; ISO
- Apoe (apolipoprotein E): involved in, IBA

Further genes annotated to more specific terms (41):
Med13 Fitm2 Apoc4 Pnpla8 Pnpla2 Osbpl8 Dgat2 Xbp1 C1qtnf3 Rora Gckr Pla2g12b Lpl Scarb1 Bloc1s6 Gip Fbn1 Fundc2 Sesn2 Il18 Adora1 Mtln Abcg5 Sirt1 Map2k1
Nr1h4 Slc25a27 Ldah Fabp1 Lipc Angptl4 Slco1a6 Apoc2 Apoc1 Gpihbp1 Mia2 Osbpl11 Apoc3 Angptl8 Hnf4a Nr1h3

Identifier: GO:0055090
Synonyms: glyceride homeostasis
Parent terms: is a lipid homeostasis
Child terms with annotated genes: triglyceride homeostasis (45)
